# positive regulation of neuron differentiation

Organism: Caenorhabditis elegans
Source: Gene Ontology annotations
Aspect: biological process
Evidence codes: IBA biological aspect of ancestor; IMP mutant phenotype

Any process that activates or increases the frequency, rate or extent of neuron differentiation.

Genes annotated directly (3):
- ztf-11 (Zinc finger protein ztf-11): involved in, IMP PMID:31386623
- ZK930.2 (C4H2-type domain-containing protein): involved in, IBA
- vab-23 (C4H2-type domain-containing protein): involved in, IBA

Identifier: GO:0045666
Synonyms: up regulation of neuron differentiation; up-regulation of neuron differentiation; upregulation of neuron differentiation
Parent terms: is a positive regulation of cell differentiation; is a regulation of neuron differentiation
Regulates: positively regulates neuron differentiation
